Transcription factor: Meis1 (Meis homeobox 1)
Species: Mus musculus
Database: DoRothEA
Confidence scale: A (highest, curated) to E (lowest, predicted from motifs or co-expression)

Confidence C, positive mode of regulation (52):
- Arhgap10 (Rho GTPase activating protein 10)
- Bbs9 (Bardet-Biedl syndrome 9)
- Bcar3 (breast cancer anti-estrogen resistance 3)
- Cachd1 (cache domain containing 1)
- Cacna1a (calcium channel, voltage-dependent, P/Q type, alpha 1A subunit)
- Ccdc171 (coiled-coil domain containing 171)
- Cfap61 (cilia and flagella associated protein 61)
- Daam1 (dishevelled associated activator of morphogenesis 1)
- Dock5 (dedicator of cytokinesis 5)
- Dpysl3 (dihydropyrimidinase-like 3)
- Dse (dermatan sulfate epimerase)
- Dst (dystonin)
- Dyrk1a (dual-specificity tyrosine phosphorylation regulated kinase 1a)
- Etl4 (enhancer trap locus 4)
- Ets1 (Ets proto-oncogene 1, transcription factor)
- Fbn1 (fibrillin 1)
- Foxp2 (forkhead box P2)
- Fryl (FRY like transcription coactivator)
- Gas7 (growth arrest specific 7)
- Ghr (growth hormone receptor)
- Glis3 (GLIS family zinc finger 3)
- Gna12 (guanine nucleotide binding protein, alpha 12)
- Hdac9 (histone deacetylase 9)
- Hecw2 (HECT, C2 and WW domain containing E3 ubiquitin protein ligase 2)
- Jcad (junctional cadherin 5 associated)
- Ksr1 (kinase suppressor of ras 1)
- Lsamp (limbic system-associated membrane protein)
- Mid1 (midline 1)
- Nfia (nuclear factor I/A)
- Nfib (nuclear factor I/B)
- Palld (palladin, cytoskeletal associated protein)
- Pard3 (par-3 family cell polarity regulator)
- Pde11a (phosphodiesterase 11A)
- Phactr3 (phosphatase and actin regulator 3)
- Plcl2 (phospholipase C-like 2)
- Pld1 (phospholipase D1)
- Pparg (peroxisome proliferator activated receptor gamma)
- Rapgef5 (Rap guanine nucleotide exchange factor (GEF) 5)
- Rere (arginine glutamic acid dipeptide (RE) repeats)
- Ripor2 (RHO family interacting cell polarization regulator 2)
- Ryr3 (ryanodine receptor 3)
- Slc8a1 (solute carrier family 8 (sodium/calcium exchanger), member 1)
- Sptbn1 (spectrin beta, non-erythrocytic 1)
- Tcf4 (transcription factor 4)
- Tle4 (transducin-like enhancer of split 4)
- Tnik (TRAF2 and NCK interacting kinase)
- Ube2e1 (ubiquitin-conjugating enzyme E2E 1)
- Ubr3 (ubiquitin protein ligase E3 component n-recognin 3)
- Usp6nl (USP6 N-terminal like)
- Vgll4 (vestigial like family member 4)
- Xxylt1 (xyloside xylosyltransferase 1)
- Zfpm2 (zinc finger protein, multitype 2)
